microRNA set: chr13 4689830 4700678
Species: Gallus gallus
Database: miEAA, miRBase Cluster precursor

microRNAs (2):
gga-mir-103-1, gga-mir-6569
